ZBTB11 (zinc finger and BTB domain containing 11)
Homo sapiens, ChIP-Atlas target genes

Method: ChIP-seq peaks within 1 kb of the transcription start site, averaged over public experiments; at most 1,000 genes are listed

Genes ranked by mean peak score (1000):
MED23, RPS7, USP30, MRPL44, NME1-NME2, NME1, GTF3C3, INTS12, GSTCD, USPL1, HMGB1, FRA10AC1, TRIP4, IPO4, STX16, DRG2, NUF2, COX16, STX18, MRPS31, NUP107, DCP1A, DPY19L4, TACO1, TBC1D19,
DMAP1, GOLGA3, GALK2, COPS2, MRPL21, IGHMBP2, RBBP5, TMEM41A, NDUFS7, PEX3, ADAT2, NDUFS3, KBTBD4, WDR36, GTF2H2C, MRPL16, TSLIG3B, GTF2H2, AP3S2, SSBP1, GTF2H2C_2, ZNF165, SLC44A1, CDK5RAP1, SUGCT,
MPLKIP, DCAF10, COMMD2, WDR24, ALG10B, RAD54L2, DSTYK, SEC13, SMG8, PSMF1, SLX9, NSA2, GFM2, FAM227B, DTWD1, YIPF2, TIMM29, PPIP5K2, GIN1, MTBP, MRPL13, ALKBH3, SEC22B, ZER1, DDX1,
TOR1AIP1, SNAP47, JMJD4, SLC39A3, EIF2D, MITD1, SLC33A1, NDUFB3, HYCC2, ZNF408, ARHGAP1, SF3A3, PRRG2, NOSIP, CPPED1, EIF1AD, BANF1, CSTPP1, NR1H3, ACP2, RUVBL1, MPHOSPH10, MCEE, C17orf75, MKRN2,
RFXANK, NDUFC2-KCTD14, NDUFC2, BORCS8, RRP15, METTL9, BMS1, GTF2H4, SAR1B, TTC4, NDUFAF1, SMG7, MTIF2, MNAT1, INTS5, TUT1, SF3B6, FAM228B, JRK, NUP54, SUPT7L, SLC4A1AP, PLEKHM3, PEMT, TEFM,
BBS1, NOL8, CENPP, CCAR2, AAR2, KLHL20, RBM28, NOXA1, EDC4, REXO4, NOP16, HIGD2A, MRPL3, ITGB3BP, EFCAB7, IFT56, ZNF770, CCNC, YJU2, UBE3B, SLC24A1, INTS14, DUS1L, BRF2, CSTF2T,
TRDMT1, DNAJC25-GNG10, DNAJC25, PCID2, CUL4A, GTF3C5, RTEL1, NR1H2, MRPS18C, HELQ, TOP3B, TMEM222, WDR11, AGK, RPL29, TMEM242, LSG1, PIH1D2, NKAPD1, MLEC, NSFL1C, MRPL39, ZBTB45, KRR1, C18orf21,
GEMIN7, TRUB2, COQ4, SELENOH, AQR, EIF3F, ZNF391, TSPAN10, NPLOC4, UQCC6, UTP3, EEFSEC, HNRNPA1L2, NMNAT1, LZIC, INO80B, SNRPD3, GUCD1, TMEM101, TVP23B, MAF1, C10orf88, HEMK1, BANP, VPS25,
ZDHHC6, VTI1A, CPSF1, TATDN3, NSL1, COPS7B, ANAPC5, DHX33, OTUD7B, PIGL, POLR3B, IFTAP, OPA1, ALG10, SLC39A13, TIMM9, KIAA0586, KCTD5, STOML2, HUS1, MRPS34, EME2, RPL37, VPS9D1, EXD2,
MAN2C1, TDP2, ACOT13, RNF6, MRPL48, MTOR, NOL12, MRPL58, SLC35A3, VPS52, RPS18, VPS13B, DNAJC24, DCDC1, PSMG3, RTTN, AURKAIP1, TSEN15, ISY1-RAB43, ISY1, PUS10, PEX13, MTMR9, SNRPB, WDR83OS,
WDR83, CCDC57, MBTPS2, TBC1D13, LMAN2, NUDCD3, TXNDC9, EIF5B, B4GALT7, TMEM68, TGS1, RAB18, CGGBP1, C3orf38, TNPO3, PHB2, ZC3HC1, FEM1B, CCDC97, NELFB, SREK1IP1, CWC27, THEM4, COPS4, PPIL1,
ANKRD40, PDCD6, LTN1, TMA16, MRPL1, ZNF791, ZNF490, MCAT, ZNF570, ZNF569, YBEY, MCM3AP, LAS1L, COA6, PPIL3, NIF3L1, SCAND1, ZNF461, ZNF561, EEF1AKMT4-ECE2, EEF1AKMT4, ALG3, SENP1, PFKM, RPS20,
ERCC6L2, FBXW8, DPP9, SDHAF3, KIF22, SPAG8, VPS45, TMEM69, ZNF205, NKAP, ZMPSTE24, TIGD6, HMGXB3, TIGD1, EIF4E2, PRSS27, COQ3, ZNF579, ACSF3, ZSCAN22, NFKBIL1, ATP6V1G2, NXT2, FBXO22, SEC11A,
ZNF846, MED18, ZSCAN9, EMC4, GABPA, ATP5PF, CFAP298-TCP10L, CFAP298, TRMU, ZNF668, ZNF646, LSM5, ERI1, MEIG1, ACBD6, VWA8, NUP153, OGFOD2, TYW1B, ZNF581, NUDT5, CDC123, WDR25, WARS1, GRPEL2,
GTPBP3, TEDC1, CHCHD2, CYREN, MTRF1, NAA20, IPPK, MRPL40, HIRA, LIG4, ABHD13, UQCC1, SLC25A53, PSMD11, HDAC8, MKRN3, DNAJC2, TUBGCP3, UFC1, CDC16, STARD3, KNSTRN, MTMR4, POC1B-GALNT4, BLOC1S6,
ZKSCAN4, NSUN4, TXN2, PPP1R11, CLK3, UBA5, ACAD11, ARL6IP4, FANCM, ZNF195, DDT, YIPF3, POLR1C, DPAGT1, PDCD2, EXOSC4, TYW1, SBDS, DDTL, PCYT1A, AGO3, ZNF596, SIRAL2, DPM3, TMEM128,
PHKA2, STYXL1, THAP10, LRRC49, RFX7, ADPRHL1, C8orf33, ZBTB11, NDUFA12, TDG, ANTKMT, RSPH3, ZSCAN12, MTR, BCAT2, TSSC4, ZNF564, NCAPD2, MRPL51, UBIAD1, PYURF, PIGY, HERC3, CARD8, ATPAF1,
NEU3, PUM3, ZNF410, PSMC2, LRRC8A, KYAT1, ARLN, PRORP, PPP2R3C, METTL6, EAF1, SMIM19, SLC20A2, SUGT1, C6orf89, SH2B1, SEC16B, MRPL24, VMA12, POLDIP2, STMP1, ATG5, AFG2B, GATM, TUFM,
DNAJB12, MRPS22, MPDU1, LOC100996842, TAF12, SLC25A21, TUT7, MYBL1, PSME3, TMEM129, TACC3, PRADC1, CCT7, PDCD6IP, CLOCK, DDX18, SRBD1, SRP19, ECHDC1, ZSCAN25, SRSF2, MFSD11, ZNF622, RFC2, NIPBL,
ZNF768, SNRNP200, NVL, BBS10, SDR39U1, CCNT1, ZNF181, SDAD1, WDPCP, MDH1, FAM168A, FBXW2, GALNT4, ZNF790, POLR1B, MTHFD2L, NAA50, ATP6V1A, VPS26C, LUC7L2, FMC1-LUC7L2, FMC1, TRAPPC4, RPS25, MARK3,
DPY19L3, RBM3, MFAP3, FAM114A2, MST1, CDC50A, PRPF18, ZNF558, MRPL54, APBA3, ZNF384, SNRPD1, NCSTN, COPA, APEH, C16orf46, SMIM26, FBXW11, HSPBP1, RARS1, RIC8A, BET1L, VIPAS39, AHSA1, OSGEPL1,
ZFP62, SLF1, KIAA0825, TPRKB, PRKAB1, TTC14, GOSR2, MTG1, PGAP3, ERBB2, TOR1B, DPH7, DTD1, MRM1, PDE6D, ZNF223, TRIM35, PTK2B, CSTF2, ZNF850, LYPLA2, PYCR2, ZSCAN20, ZNF224, USE1,
MVB12A, B3GAT3, TM9SF3, ZNF3, ARMC1, STK3, EBNA1BP2, CFAP57, CNPY3, RAB5A, EFHB, ZBTB26, POC5, ZNF302, PSD, EIF3D, TTLL12, WDR55, CTR9, PIGQ, GGPS1, ARID4B, PRR3, GNL1, ZNF396,
SPDL1, ZNF669, GEMIN2, MKRN1, CYSTM1, VMP1, PTRH2, DHX8, DIAPH1, ZNF549, FUBP3, CACYBP, TTC23L, SIRT3, PSMD13, MAP2K5, DNAJC16, CCDC22, NCBP2AS2, NCBP2, PIBF1, DIS3, GPR137, EXOSC3, SMIM20,
ATE1, OSGEP, APEX1, VPS16, PCED1A, PIGC, WHR1, DXO, LRRFIP2, ZFC3H1, THAP2, SMARCD2, RER1, MORN1, YY1, ZNF35, RAP2C, RIOK1, CAGE1, UNC50, COA5, ZNF623, NIP7, COG8, TIMMDC1,
ZNRD2, DAXX, GFM1, LRRC58, INVS, ERP44, AP1G1, CSNK1A1, TMX3, CCDC102B, GORASP2, CDK7, PPID, ZDHHC4, ZNF197, DBNL, MED14, ZNF562, ATF6, RFC4, ASAH2B, AP2B1, LATS1, GTF2H3, EIF2B1,
ZZZ3, HMBOX1, ARID3B, ERGIC3, PSMD6, ZNF101, SLC30A6, PPIL2, ETV4, SRFBP1, PIGS, CAP1, EPN1, RNPEP, ZNF226, KDM5A, CCDC77, MYBBP1A, ELMOD2, TPD52L2, SLC35E1, RIPK1, INTS4, MAGEF1, SYNGAP1,
MOB4, AZIN1, DDX19A, HCFC1, GATAD1, RSL24D1, OVCA2, TOMM22, POLR2J3, RAB14, GSN, GPATCH8, ZBTB6, TMCO1, CD33, U2AF2, ING4, UNC45A, APPL2, IPO7, TRIM4, SLC35H1, ACBD5, CHMP2A, ZNF580,
TANK, TAF1B, LETM1, PPIH, SPATA6L, PLPP6, PIP4K2B, PGAM5, PNPO, ZNF284, CCDC14, SEC24A, NCOA2, CPEB4, RMND1, DCPH1, SMUG1, BOD1L1, PSMD9, HPD, ITGB1BP1, CPSF3, STK36, RNF25, PRDX3,
AP5Z1, BIRC6, TMEM192, BLTP2, SDHAF2, CPSF7, CAST, HAUS4, PARP11, POLR3D, USP38, TRIM39, PSMC1, PGGT1B, SERP1, EIF2A, NOP2, YOD1, PFKFB2, PRPF3, MON1B, CYTH2, PALB2, DCTN5, EFTUD2,
DNAAF19, SETD2, TMEM43, CHCHD4, LARP4, MIOS, ARMC7, MRPL27, EME1, NKIRAS2, DNAJC7, APMAP, PDE4C, ENDOV, TFCP2, C8orf76, HNRNPD, TRIB3, MYL12B, ZNF215, MOSPD1, ANXA4, AAK1, BRIX1, AAAS,
FAM149B1, ECD, TOR1A, SPATA33, METTL25B, ISG20L2, RTL10, RPS27, GNB1L, ZNF225, MRPL33, WDR37, UBLCP1, MYL12A, RXYLT1, UBA2, ZNF785, PGK1, ZKSCAN8, ZNF227, TSSK6, NDUFA13, PCTP, RABGEF1, PSMD14,
FBXO38, SERPINI1, PDCD10, ZNF497, DPP8, SAXO2, EFL1, RPS3, MANBAL, PLRG1, PHF12, SNX14, RAB11A, GOLGA1, BCDIN3D, COX6B1, ADAM17, MINPP1, MED15, DEPDC1B, COX8A, BAG6, TM9SF1, ZNF585B, DDX21,
PDSS1, HTRA2, ADPRS, CACNG8, CAAP1, DR1, TFIP11, CDK5RAP2, ABRAXAS1, TMEM191C, TNRC6A, TBP, PSMB1, TRPT1, NUDT22, NUDT13, METTL2B, VPS4B, PEX26, SEC24C, UQCC4, ZNF557, KIF27, NFXL1, GGA1,
RHOT2, DERL1, ITGB1, TMEM14B, SLC25A32, DCAF13, C19orf25, SETDB1, C8orf82, EBAG9, NCAM2, DNAAF8, ANKS3, G6PC3, DTNBP1, USP33, COX7A2, TRMT11, EIF2B5, TTPAL, ATXN7, SEC23A, TOE1, MUTYH, STAU1,
ZNF7, TMEM138, CYB561A3, ZNF677, TMED8, SAMD15, ANKEF1, SP3, CCDC38, AMDHD1, PRKAR1B, ZCCHC7, DIS3L2, PCBP2, SETD1A, COQ10B, TECPR1, DDA1, NDUFB6, CCNL1, ZNF670, SURF6, VPS36, CD2BP2, EYA3,
SPCS1, GLT8D1, RMDN2, UBL7, TMEM198, CHPF, ALG1L1P, FAM219B, GTPBP8, ZDHHC5, ZNF841, TRMT1L, SWT1, CDK11A, DPM2, PNKP, DDX27, PHRF1, TOMM20, ZNF133, RNF14, FAM156A, SCNM1, LYSMD1, TLN1,
CREB3, INTS2, GPANK1, CSNK2B, SPMIP4, SLC52A2, METTL18, FBXL6, FIRRM, MFN1, TMEM102, NUP214, RBBP9, TRAPPC10, PTCD1, CPSF4, GAPVD1, ZNF594, EIF3K, LAMTOR1, FIS1, TERF2, MRPL53, HARS2, HARS1,
SPG11, TMEM50B, PPIB, SNF8, CAPRIN2, PEF1, ZNF530, ZBED11, ZNF397, FBXL19, TMEM127, CIAO1, TRIP12, FBXO36, TMEM258, FEN1, ZNF140, WDR4, TMEM230, NDUFB7, PPME1, C2CD3, SCAND3, ZFPL1, CDCA5,
ZNF221, GOSR1, PHAX, FRS2, SRM, ZNF747, POLR2G, MAN1A2, GNAI2, TSG101, RGP1, GBA2, RPS19, RAC1, MCOLN3, TMEM203, NDOR1, GCC1, RAI1, ASB6, OXNAD1, DPH3, ZNF160, CNOT10, SF3A1
